increased memory CD4-positive, CD25-positive, alpha-beta regulatory T cell number
Mus musculus (genes given as human orthologs), Harmonizome dataset MGI Mouse Phenotype Associations 2023

increase in the number of the CD4+, CD25+ alpha-beta regulatory T cells with a CD44+ CD62L- memory phenotype (Medical Subject Headings)

Set type: phenotype
Association: gene-phenotype associations from phenotyping studies of knockout mice
Measurement: association by various assays depending on phenotype

Genes (9):
CTTNBP2, DPH6, GMDS, ARPC1B, COG6, BACH2, PEPD, PCLAF, HBS1L
